Organism: Homo sapiens
Source: UniBind robust binding sites (part 2 of 2)
Method: ChIP-seq peaks with a well-placed motif match, within 1000 bases of a transcription start site; from most of the collection's experiments

Genes with a site, most supported first, continued:
SIRT2, NFKBIB, SARS2, MRPS12, PAK4, GMFG, SAMD4B, AC011445.2, PAF1, MED29, PLEKHG2, DYRK1B, SERTAD1, AC010271.2, SERTAD3, SERTAD3-AS1, SHKBP1, SNRPA, ACTMAP, RAB4B, ENSG00000171570, HNRNPUL1, B9D2, TMEM91, DMAC2,
RPS19, ATP1A3, ENSG00000285505, ZNF574, ENSG00000289115, DEDD2, ZNF526, GSK3A, ENSG00000279539, CIC, ENSG00000213904, XRCC1, PINLYP, ZNF576, IRGQ, SRRM5, ZNF230, ZNF230-DT, ZNF284, ZNF225-AS1, ZNF225, ZNF227, TOMM40, ENSG00000267282, APOC1,
APOC1P1, TRAPPC6A, BLOC1S3, ERCC2, ERCC1, FOSB, OPA3, EML2, QPCTL, SNRPD2, ENSG00000279407, SIX5, ENSG00000267395, CCDC61, HIF3A, CALM3, PPP5D1P, DACT3, DACT3-AS1, PRKD2, SLC1A5, AC008622.2, ARHGAP35, TMEM160, ZC3H4,
DHX34, ENSG00000288827, NAPA, BICRA, BICRA-AS2, AC011466.1, SYNGR4, TMEM143, GRWD1, CYTH2, LOC105372430, SPHK2, AC022154.1, DBP, SEC1P, NUCB1, FTL, GYS1, RUVBL2, PPFIA3, C19orf73, PIH1D1, ALDH16A1, RPL13A, RPS11,
PRRG2, NOSIP, SCAF1, PRMT1, AP2A1, TBC1D17, AKT1S1, VRK3, ZNF473, KCNC3, ENSG00000268889, ZNF175, ENSG00000289967, ZNF613, PPP2R1A, ZNF331, PRPF31, TFPT, CNOT3, LENG1, LENG8, LENG8-AS1, RDH13, DNAAF3, LOC124904795,
PPP6R1, KMT5C, AC020922.4, UBE2S, ISOC2, ZNF628, ENSG00000269859, ZNF524, FIZ1, ZNF581, CCDC106, ZNF444, ZSCAN5A, ZSCAN5A-AS1, PEG3, ZNF805, ZNF460, ZNF460-AS1, ZNF543, ZNF304, AC005261.2, ZNF547, TRAPPC2B, ENSG00000268133, ZNF548,
ENSG00000269533, ZNF17, ZNF749, ZNF419, ENSG00000268107, ZNF773, ZNF549, ZNF416, ZNF211, ZNF776, ZNF552, ENSG00000268750, ZNF587B, ZNF417, ENSG00000269476, ZSCAN18, ZNF8-ERVK3-1, ZNF8-DT, ZNF8, ZNF837, RPS5, MIR4754, ZNF584, ENSG00000232098, ZNF132,
ENSG00000269473, ZNF324B, ZNF324, CHMP2A, ENSG00000267858, MYT1L, EIPR1, ADI1, LOC124907725, RPS7, LOC124907726, SOX11, ENSG00000224128, ENSG00000289191, ID2, MBOAT2, ENSG00000290023, YWHAQ, TAF1B, RRM2, PDIA6, ROCK2, LOC105373429, MIR3681, LRATD1,
RAD51AP2, SMC6, GEN1, RDH14, TTC32, ENSG00000271991, WDR35, WDR35-DT, LAPTM4A, ENSG00000223734, RHOB, ENSG00000290108, LDAH, WDCP, SF3B6, FAM228B, DNAJC27, DNAJC27-AS1, ENSG00000289567, ENSG00000235072, DTNB, ASXL2, HADHA, HADHB, SELENOI,
ADGRF3, CENPA, AGBL5, KHK, EIF2B4, SNX17, ZNF513, ZNF512, ENSG00000259080, BABAM2, RBKS, YPEL5, LCLAT1, EHD3, YIPF4, AC012593.1, LINC03063, CDC42EP3, CYP1B1, CYP1B1-AS1, ATL2, HNRNPLL, DHX57, MORN2, MAP4K3,
MAP4K3-DT, THUMPD2, LINC02898, EML4, EML4-AS1, ZFP36L2, LINC01126, THADA, PLEKHH2, C1GALT1C1L, LRPPRC, ENSG00000288707, PPM1B, ENSG00000273106, ENSG00000285542, SRBD1, SOCS5, ENSG00000222005, CALM2, ENSG00000273269, MSH2, FBXO11, LOC100506235, FOXN2, LOC105374593,
NRXN1, RTN4, CCDC88A, CFAP36, PNPT1, SANBR, XPO1, LOC107985767, ENSG00000289855, FAM161A, ENSG00000289247, EHBP1, MDH1, WDPCP, UGP2, ENSG00000289943, LGALSL, ENSG00000223935, CEP68, LINC02245, ACTR2, ENSG00000273763, ENSG00000226819, ETAA1, LINC01829,
PNO1, DNAAF10, MXD1, PCBP1, PCBP1-AS1, C2orf42, PAIP2B, ZNF638, SFXN5, PRADC1, CCT7, TPRKB, STAMBP, MTHFD2, AC073263.2, DCTN1, WDR54, ENSG00000159239, C2orf81, WBP1, MRPL53, PCGF1, SEMA4F, HK2, HK2-DT,
GCFC2, AC005034.6, SUCLG1, ENSG00000289076, DNAH6, RETSAT, ELMOD3, RNF181, ENSG00000288858, ST3GAL5, ENSG00000232504, POLR1A, PTCD3, IMMT, AC009309.1, KDM3A, ENSG00000266931, ANAPC1P2, RNU2-63P, LOC105374852, EIF2AK3, EIF2AK3-DT, ZNF514, ZNF2, ENSG00000289685,
FAHD2A, STARD7, ENSG00000204685, ARID5A, LMAN2L, CNNM3, ENSG00000289135, ANKRD39, ACTR1B, LOC124900516, EIF5B, LINC01104, POU3F3, AC018730.1, MRPS9, MRPS9-AS2, ENSG00000259863, NPHP1, BUB1, LOC105373554, ZC3H6, POLR1B, CHCHD5, CKAP2L, ACTR3,
AC110769.2, ENSG00000226856, DBI, C2orf76, PTPN4, RALB, RNU4ATAC, ENSG00000265451, AC012508.1, AC012508.2, LOC105373604, IWS1, SAP130, VMA22, IMP4, PTPN18, MGAT5, R3HDM1, ZRANB3, MCM6, ENSG00000232606, ENSG00000287115, LYPD6, MMADHC, MMADHC-DT,
RND3, CACNB4, ENSG00000283228, AC079790.1, ARL6IP6, PRPF40A, ACVR1, PKP4, CCDC148, PSMD14, PSMD14-DT, GCA, CSRNP3, TTC21B, B3GALT1, AC073050.1, CERS6, SPC25, GORASP2, DLX2, DLX2-DT, SP3, ENSG00000289296, OLA1, CHN1,
ATF2, MIR933, AC096649.1, LNPK, HOXD9, HNRNPA3, AC079305.3, MIR4444-1, ENSG00000237298, DUSP19, NUP35, ZC3H15, GULP1, WDR75, ENSG00000288866, PMS1, ORMDL1, GLS, STAT1, NABP1, ENSG00000288900, TMEFF2, COQ10B, HSPE1, HSPD1,
HSPE1-MOB4, PLCL1, C2orf69, LOC101927687, SGO2, NIF3L1, PPIL3, ORC2, ENSG00000183308, NDUFB3, HYCC2, ALS2, FZD7, AC069148.1, FAM117B, CARF, WDR12, NBEAL1, FASTKD2, MDH1B, KLF7, MIR7845, CCNYL1, PLEKHM3, PTH2R,
CPS1, LANCL1, CPS1-IT1, ABCA12, AAMP, PNKD, CTDSP1, CDK5R2, ABCB6, ANKZF1, ATG9A, ACSL3, SCG2, CUL3, DOCK10, MFF, MFF-DT, PSMD1, ARMC9, AC017104.3, NUCLEOLIN, LINC00471, PTMA, ENSG00000289018, COPS7B,
PDE6D, EIF4E2, TIGD1, MIR5001, HJURP, COPS8, COPS8-DT, UBE2F, UBE2F-SCLY, SCLY, HES6, PER2, ENSG00000283635, HDAC4, HDAC4-AS1, CAPN10, CAPN10-DT, PPP1R7, PASK, HDLBP, SEPTIN2, DTYMK, ING5, SOX12, NRSN2-AS1,
CSNK2A1, TCF15, FAM110A, NSFL1C, STK35, NOP56, MIR1292, PTPRA, ADISSP, CDC25B, PANK2, ENSG00000229539, PCNA, CDS2, GPCPD1, TRMT6, MCM8, ENSG00000286235, PLCB4, SEL1L2, MACROD2, ENSG00000273998, RRBP1, DZANK1, POLR3F,
SEC23B, RALGAPA2, NXT1, LINC01431, NAPB, GINS1, FRG1CP, ENSG00000291100, ENSG00000282870, ENSG00000282995, ENSG00000290901, ID1, ENSG00000289875, BCL2L1, TPX2, ENSG00000289492, TTLL9, CDK5RAP1, ENSG00000288878, CBFA2T2, E2F1, PXMP4, DYNLRB1, PHF20, SCAND1,
AL035420.1, NORAD, MROH8, RPN2, CTNNBL1, SACK1D, PLCG1, PLCG1-AS1, CHD6, SRSF6, ENSG00000288000, SERINC3, YWHAB, AL008725.1, PIGT, UBE2C, ACOT8, ZSWIM3, ZSWIM1, PCIF1, AL162458.1, NCOA5, ELMO2, ZMYND8, CSE1L,
CSE1L-DT, ZNFX1, ZFAS1, SNORD12C, ENSG00000274760, ENSG00000277830, B4GALT5, PEDS1-UBE2V1, PEDS1, PTPN1, PARD6B, DPM1, MOCS3, AURKA, CSTF1, GNAS-AS1, ENSG00000274491, ENSG00000275069, ATP5F1E, ENSG00000289837, SYCP2, FAM217B, LSM14B, ENSG00000289236, ENSG00000130703,
ADRM1, TPD52L2, ENSG00000268858, ENSG00000290226, LOC105377134, MIR99AHG, C21orf91, MRPL39, ATP5PF, GABPA, LTN1, USP16, AF129075.2, CCT8, TIAM1, TIAM1-AS1, SOD1, ENSG00000234509, CFAP298, CFAP298-TCP10L, GART, SON, ITSN1, CRYZL1, RCAN1,
ENSG00000288711, VPS26C, AP001412.1, HMGN1, RSPH1, RSPH1-DT, PDE9A, PKNOX1, CFAP410, AP001062.2, ENSG00000182912, PCBP3, LSS, MCM3AP-AS1, C21orf58, PCNT, DIP2A, ENSG00000289421, HDHD5, HDHD5-AS1, BCL2L13, ATP6V1E1, ESS2, UFD1-AS1, C22orf39,
UFD1, CDC45, ARVCF, TANGO2, DGCR8, CRKL, LRRC74B, ENSG00000206145, ENSG00000290799, SDF2L1, LOC107985532, MIR301B, YPEL1, GNAZ, CABIN1, SNRPD3, GUCD1, GGT1, TFIP11, TFIP11-DT, HSCB, CHEK2, XBP1, Z93930.2, RHBDD3,
EWSR1, NF2, PES1, MORC2, TUG1, SMTN, RTCB, TOM1, AL008635.1, MCM5, MYH9, MYH9-DT, IFT27, PDXP-DT, PDXP, LGALS1, TRIOBP, GCAT, ANKRD54, MIR658, PLA2G6, GTPBP1, SUN2, DNAL4, ATF4,
TNRC6B, ENSG00000261202, MRTFA, RBX1, L3MBTL2, ACO2, PHF5A, CCDC134, SREBF2, CENPM, NAGA, Z99716.2, SMDT1, NDUFA6, NDUFA6-DT, AL021878.2, PACSIN2, EFCAB6, EFCAB6-DT, SAMM50, ENSG00000235159, ENSG00000289044, GTSE1, GTSE1-DT, ALG12,
CRELD2, PIM3, SELENOO, TRABD-AS1, SBF1, CHKB, CHKB-DT, EDEM1, AC026202.2, AC026202.3, LMCD1, ENSG00000227110, SRGAP3, SRGAP3-AS4, SETD5, THUMPD3-AS1, MTMR14, OGG1, TADA3, ARPC4, ARPC4-TTLL3, RPUSD3, CRELD1, HRH1, RAF1,
ENSG00000290072, NR2C2, FGD5-AS1, HACL1, BTD, ANKRD28, AC090945.1, DPH3, OXNAD1, SGO1, ENSG00000231304, RPL15, NKIRAS1, TOP2B, MIR4442, NEK10, AC099535.2, SLC4A7, RBMS3-AS2, STT3B, ENSG00000288926, UBP1, MLH1, EPM2AIP1, ACAA1,
OXSR1, SLC25A38, AC104850.2, RPSA, ENSG00000223797, RPL14, ULK4, TRAK1, SS18L2, SEC22C, ENSG00000289558, NKTR, HIGD1A, ENSG00000280571, ZNF660, ENSG00000186448, TMEM42, MIR564, SACM1L, ENSG00000230530, LZTFL1, AC099782.2, CCDC12, MAP4, CDC25A,
CCDC51, TMA7, ENSG00000164053, AC134772.1, SLC26A6, IP6K2, WDR6, NDUFAF3, DALRD3, MIR191, QRICH1, ENSG00000290315, QARS1, RHOA, TCTA, ENSG00000290318, NICN1, ENSG00000283189, GMPPB, IP6K1, RBM6, RBM5, GNAI2, TUSC2, C3orf18,
CISH, MAPKAPK3, MANF, ENSG00000288988, PARP3, RRP9, DUSP7, POC1A, UQCC5, RFT1, SELENOK, ENSG00000289063, CCDC66, APPL1, HESX1, ARF4, ENSG00000272146, FHIT, LRIG1, KBTBD8, AC020655.1, ROBO1, CADM2, CGGBP1, ZNF654,
LOC128031834, C3orf38, ARL13B, PROS1, DCBLD2, AC091212.1, TOMM70, LNP1, TMEM45A, TFG, ZBTB11, ZBTB11-AS1, ALCAM, CBLB, ENSG00000288848, BBX, SLC35A5, ATG3, USF3, QTRT2, CCDC191, ZBTB20, AC026341.1, ENSG00000288896, TIMMDC1,
ENSG00000272662, GSK3B, GSK3B-DT, NDUFB4, RABL3, GTF2E1, STXBP5L, AC072026.2, GOLGB1, ENSG00000288868, FAM162A, MIX23, WDR5B, ENSG00000242531, WDR5B-DT, CCDC14, CHCHD6, TPRA1, RUVBL1, GATA2, RPN1, ISY1, ISY1-RAB43, ENSG00000288996, CNBP,
LOC105374101, EFCAB12, MBD4, IFT122, NUDT16, NUDT16-DT, TMEM108, CDV3, STAG1, STAG1-DT, SLC35G2, NCK1, NCK1-DT, CEP70, SLC25A36, RNF7, ENSG00000285558, TFDP2, HLTF, HLTF-AS1, RNF13, PFN2, SERP1, EIF2A, MBNL1,
MBNL1-AS1, RAP2B, AC117394.2, ENSG00000289885, SLC33A1, ENSG00000284952, LOC105374174, SSR3, RNA5SP146, AC092944.1, MLF1, MLF1-DT, GFM1, KPNA4, KRT8P12, PDCD10, SERPINI1, GOLIM4, AC069243.1, TERC, Telomerase-vert, PRKCI, EIF5A2, AC061708.1, NCEH1,
AC108667.2, ECT2, ACTL6A, NDUFB5, MRPL47, ENSG00000288698, MCCC1, SNHG33, ALG3, EEF1AKMT4, EEF1AKMT4-ECE2, MAP3K13, SENP2, ETV5, DNAJB11, TBCCD1, BCL6, ENSG00000289331, ENSG00000290021, OPA1, EEF1A1P23, HES1, ENSG00000289385, LSG1, FAM43A,
LINC01972, LINC01968, ACAP2, PCYT1A, FBXO45, WDR53, NCBP2, NCBP2AS2, BDH1, RUBCN, DRC9, LMLN, ZNF876P, ZNF732, ZNF141, ENSG00000248564, ENSG00000251535, AC079140.6, ZNF721, ABCA11P, PCGF3-AS1, MAEA, UVSSA, SLBP, TACC3,
TMEM129, MXD4, RNF4, ADD1, NOP14, GRK4, HTT, HTT-AS, TMEM128, ENSG00000289032, WFS1, MRFAP1, TADA2B, CFAP184, GRPEL1, ZBED11, ENSG00000288606, PACRGL, STIM2, STIM2-AS1, WDR19, ENSG00000249207, LIAS, RPL9, UGDH,
UGDH-AS1, ENSG00000205794, SLC30A9, ATP10D, ENSG00000286294, NFXL1, SLAIN2, DCUN1D4, SNORA26, DANCR, LOC107986281, MIR4449, AC104066.4, SCFD2, FIP1L1, ENSG00000282278, TMEM165, SRD5A3-AS1, CENPC, UTP3, RUFY3, ANKRD17, G3BP2, USO1, SCARB2,
FAM47E, CCNI, ENSG00000289496, CCNG2, CNOT6L, ENSG00000289379, ENSG00000284516, HNRNPDL, SEC31A, THAP9, THAP9-AS1, COPS4, HELQ, MRPS18C, MAPK10, PTPN13, PPM1K, PPM1K-DT, PYURF, PIGY, PIGY-DT, HERC3, SNCA, UNC5C, ENSG00000271474,
TSPAN5, ENSG00000260641, EIF4E, AC019131.1, MTTP, TRMT10A, H2AZ1, ENSG00000245322, PPP3CA, PPP3CA-DT, UBE2D3, ENSG00000246560, CISD2, BDH2, CENPE, TBCK, AIMP1, CYP2U1, CYP2U1-AS1, RPL34, RPL34-DT, OSTC, AP1AR, ENSG00000260526, ZGRF1,
LARP7, SNHG8, SNORA24, METTL14, METTL14-DT, GTF2IP12, ENSG00000291203, CCNA2, BBS12, ENSG00000224786, FAT4, INTU, PLK4, PGRMC2, JADE1, SCLT1, C4orf33, PCDH10, PCDH10-DT, RAB33B, RAB33B-AS1, SCOC, ENSG00000196951, ELMOD2, OTUD4,
LSM6, TMEM184C, ENSG00000251298, NR3C2, MAB21L2, LRBA, TRIM2, MND1, MAP9, GUCY1B1, C4orf46, ETFDH, RAPGEF2, TMA16, MSMO1, DDX60L, CLCN3, GALNT7, GALNT7-DT, HMGB2, ENSG00000288728, SAP30, SAP30-DT, HAND2-AS1, HAND2,
FBXO8, CEP44, WDR17, SPCS3, SPCS3-AS1, ENSG00000289149, ING2, ING2-DT, TRAPPC11, RWDD4, IRF2, IRF2-DT, AC099343.4, CENPU, SLC25A4, UFSP2, CFAP96, FRG1, FRG1-DT, ENSG00000248925, PDCD6, PDCD6-AHRR, MTRR, FASTKD3, LINC02226,
MIR4458HG, AC091965.1, C5orf22, DROSHA, MTMR12, TARS1, ENSG00000249572, AMACR, ENSG00000289791, NADK2, ENSG00000248587, TTC33, RIMOC1, ANXA2R, ENSG00000177738, HMGCS1, C5orf34, AC114956.1, MRPS30, MRPS30-DT, ISL1, ISL1-DT, ARL15, ENSG00000288957, MTREX,
DHX29, PLPP1, IL6ST, IL6ST-DT, PDE4D, DEPDC1B, ENSG00000287434, ERCC8, NDUFAF2, IPO11, ADAMTS6, PPWD1, CENPK, TRIM23, TRAPPC13, SHLD3, MAST4, ENSG00000229666, CCNB1, AC010273.2, KGD4, MCCC2, MRPS27, PTCD2, BTF3,
ENSG00000272525, NSA2, GFM2, HMGCR, AC008897.2, POC5, SSBP2, AC026726.1, RPS23, XRCC4, TMEM167A, ENSG00000289462, CETN3, CETN3-AS1, ARRDC3-AS1, NR2F1, ARB2A, ARB2A-DT, ARSK, SKIC3, ERAP1, LIX1, RGMB, RGMB-AS1, FBXL17,
ENSG00000286503, FER, PJA2, MAN2A1, ENSG00000271849, WDR36, AC008572.1, STARD4, STARD4-AS1, ENSG00000224032, SNORA13, APC, SRP19, DCP2, MCC, ATG12, AP3S1, DMXL1, ENSG00000249494, TNFAIP8, SRFBP1, SNX2, CSNK1G3, ENSG00000288766, ZNF608,
LMNB1, LMNB1-DT, LYRM7, FNIP1, ENSG00000273217, ENSG00000279584, IRF1, HNRNPA0, BRD8, KIF20A, CDC23, CDC25C, ETF1, ENSG00000289155, MATR3, SPATA24, ANKHD1, ANKHD1-DT, ANKHD1-EIF4EBP3, IK, NDUFA2, MIR3655, ZMAT2, PCDHA8, PCDHGC3,
PCDHGC4, DIAPH1-AS1, DIAPH1, ENSG00000228737, PCDH1, LARS1, RBM27, RBM27-POU4F3, TCERG1, PCYOX1L, ENSG00000253618, ENSG00000249669, SLC26A2, RBM22, DCTN4, GPX3, TNIP1, ENSG00000289970, G3BP1, ATOX1, LOC100652758, SAP30L, SAP30L-AS1, HAVCR2, MED7,
THG1L, EBF1, LINC02202, PWWP2A, CCNG1, ENSG00000254186, HMMR, NUDCD2, MAT2B, SLIT3, TLX3, ENSG00000275038, CREBRF, BOD1, CPEB4, MSX2, NOP16, HIGD2A, RNF44, MXD3, LMAN2, GRK6, NHP2, ENSG00000289726, HNRNPAB,
ENSG00000289390, RUFY1, CANX, MAML1, MAPK9, MAPK9-DT, CNOT6, LINC01962, ENSG00000250222, AC008443.4, AC008443.9, RACK1, SNORD95, AC008443.3, DUSP22, ENSG00000287265, WRNIP1, TUBB2B, ENSG00000288840, SSR1, SNRNP48, EEF1E1, LOC105374910, ENSG00000265818, MAK,
SMIM13, TMEM170B, RANBP9, ENSG00000285639, AL353152.2, JARID2, ENSG00000271888, MYLIP, NUP153, ENSG00000272269, E2F3, ENSG00000289981, AL031767.2, SOX4, LOC105374971, GMNN, H3C1, H3C2, ENSG00000234816, H2BC3, H4C3, H2BC4, ENSG00000291336, H2BC5, ENSG00000289117,
ENSG00000291338, H2BC6, ENSG00000216331, H3C4, H2AC7, H2BC7, ENSG00000282988, H2BC8, H2AC8, H3C6, H2AC9P, H1-3, H2BC9, H3C7, H2AC10P, H3C8, H2BC10, ENSG00000290789, H4C8, ENSG00000289447, BTN2A3P, BTN3A3, BTN2A1, HMGN4, LOC105374988,
ABT1, LINC00240, GUSBP2, H2BC11, H2AC11, H2BC12, MIR3143, H2AC12, ENSG00000290009, ZNF391, H2BC13, ENSG00000217862, H2AC13, H3C10, H2BC14, H2AC14, H4C11, H4C12, H2AC15, H2BC15, H2BC16P, H2AC16, H1-5, H3C11, H3C12,
H2BC17, H2AC17, ZNF165, AL121944.1, AL358933.1, ZSCAN16-AS1, ZSCAN9, ZSCAN31, ENSG00000289467, ENSG00000290051, ZSCAN12, ENSG00000225173, HLA-A, ENSG00000227766, POLR1H, POLR1HASP, ENSG00000278773, TRIM26, HLA-L, HLA-E, PRR3, GNL1, MRPS18B, PPP1R10, MDC1,
TUBB, TCF19, CCHCR1, HLA-C, ENSG00000288813, HCP5, ENSG00000233902, PRRC2A, ENSG00000289375, MSH5, CLIC1, MSH5-SAPCD1, HSPA1A, HSPA1L, NEU1, ATF6B, FKBPL, AGPAT1, RNF5, GPSM3, LINC03219, ENSG00000289559, BRD2, AL645941.3, HLA-DPB2,
ENSG00000291111, HSD17B8, HCG25, ENSG00000289975, VPS52, RPS18, PFDN6, WDR46, MIR6834, ZBTB22, DAXX, KIFC1, PHF1, CUTA, ZBTB9, ENSG00000274259, TAF11, PPARD, FKBP5, BRPF3, ENSG00000246982, SRSF3, PPIL1, TBC1D22B, TMEM217,
TMEM217B, CCDC167, ZFAND3-DT, GLO1, NFYA, OARD1, CCND3, TAF8, TBCC, CNPY3, ENSG00000287825, PPP2R5D, PPP2R5D-DT, MRPL2, KLC4, SRF, SUPT3H, CYP39A1, SLC25A27, CENPQ, MMUT, TFAP2B, MCM3, ENSG00000216775, LOC730101,
ELOVL5, GCLC, DST, BEND6, ENSG00000226803, PTP4A1, AL135905.1, LOC128125822, SMAP1, LINC00472, COX7A2, IRAK1BP1, HMGN3, LCA5, AL391840.3, TTK, BCKDHB, IBTK, PGM3, RWDD2A, ENSG00000220831, ORC3, RARS2, AKIRIN2, PNRC1,
PNRC1-DT, CASP8AP2, EPHA7, ENSG00000289081, POU3F2, CCNC, SIM1, POPDC3, RTN4IP1, QRSL1, ENSG00000287044, ARMC2, SESN1, WASF1, CDC40, CDK19, AMD1, REV3L, TRAF3IP2-AS1, FYN, FYN-DT, MARCKS, DSE, TSPYL1, RWDD1,
ENSG00000289304, RSPH4A, NUS1, ENSG00000289372, ASF1A, FAM184A, MAN1A1, AL078600.1, HSF2, SERINC1, PKIB, ENSG00000279114, NCOA7, MTCL3, ENSG00000255330, MED23, ENPP3, STX7, TBPL1, LOC128092253, SLC2A12, MTFR2, BCLAF1, LOC124901408, PEX7,
CCDC28A, CCDC28A-AS1, CITED2, VTA1, NMBR, SF3B5, STXBP5-AS1, NUP43, DCPH1, RMND1, FBXO5, AL080276.2, SCAF8, TFB1M, ARID1B, WTAP, ACAT2, SOD2-OT1, SOD2, MRPL18, TCP1, MPC1, ENSG00000261420, RPS6KA2, PSMB1,
TBP, PDCD2, SUN1, CHLSN, ZFAND2A, ZFAND2A-DT, MICALL2, ENSG00000225981, EIF3B, TTYH3, GNA12, AP5Z1, RADIL, RBAK, RBAK-RBAKDN, TNRC18, ENSG00000290091, ACTB, AIMP2, PMS2, USP42, ENSG00000290835, C1GALT1, RPA3, UMAD1,
ENSG00000283549, GLCCI1, COXFA4, AC007029.1, PHF14, TMEM106B, ARL4A, ETV1, DGKB, ANKMY2, BZW2, HDAC9, AC003986.2, TWIST1, AC003986.3, ITGB8, ITGB8-AS1, SP4, ENSG00000290069, TOMM7, ENSG00000286703, HYCC1, NUP42, ENSG00000289109, TRA2A,
GSDME, OSBPL3, CYCS, ENSG00000290106, HNRNPA2B1, SKAP2, HIBADH, CREB5, FKBP14, MTURN, LOC105375216, ZNRF2, GGCT, LSM5, ENSG00000287249, DPY19L1, SEPTIN7, SEPTIN7-DT, AC006960.3, ELMO1, STARD3NL, ENSG00000188185, PSMA2, MRPL32, ENSG00000256646,
STK17A, MRPS24, POLM, POLD2, DDX56, OGDH, PPIA, H2AZ2, H2AZ2-DT, NACAD, SEPTIN7P2, ENSG00000291208, C7orf57, DDC, SEC61G, SEC61G-DT, CCT6A, PSPH, CHCHD2, ENSG00000227910, ENSG00000287588, ZNF736, ZNF680, ENSG00000286456, ZNF107,
ZNF138, ZNF273, ERV3-1, ENSG00000289108, ZNF92, CCT6P1, LINC03006, CCT6A2P, ASL, TPST1, KCTD7, ENSG00000284461, ENSG00000289177, GTF2IRD1P1, SBDS, TYW1, ENSG00000291153, PMS2P4, TYW1B, SBDSP1, PMS2P7, STAG3L3, BAZ1B, BUD23, DNAJC30,
HIP1, TMEM120A, ENSG00000289059, CCDC146, ENSG00000214439, ENSG00000291121, PTPN12, RSBN1L, APTR, PHTF2, TMEM60, MAGI2, MAGI2-AS3, SEMA3C, CACNA2D1, SEMA3D, TMEM243, CROT, TP53TG1, ENSG00000273623, ENSG00000276185, ABCB1, RUNDC3B, FZD1, PEX1,
RBM48, CDK6, VPS50, BET1, PON2, SLC25A13, SEM1, DLX6, SDHAF3, TECPR1, ZNF789, ZNF394, ZKSCAN5, ZNF655, ENSG00000272647, MCM7, AP4M1, TAF6, CNPY4, LAMTOR4, ENSG00000288976, STAG3, GPC2, PMS2P1, ENSG00000272752,
ENSG00000290682, ZCWPW1, MEPCE, PPP1R35, PPP1R35-AS1, AGFG2, LRCH4, FBXO24, PCOLCE-AS1, MOSPD3, ACTL6B, PRKRIP1, ENSG00000290830, FAM185A, AC105052.5, ENSG00000228393, ENSG00000239569, KMT2E, SRPK2, NAMPT, NAMPT-AS1, CCDC71L, PRKAR2B, HBP1, GPR22,
BCAP29, AC004839.2, CBLL1, DLD, DNAJB9, THAP5, LRRN3, IMMP2L, DOCK4, ZNF277, IFRD1, LOC128031837, ENSG00000288640, TMEM168, SAMTOR, GPR85, TES, ENSG00000004866, MIR6132, LSM8, ING3, WNT16, FAM3C, AASS, ENSG00000234418,
NDUFA5, ZNF800, SND1, ENSG00000240790, RBM28, RNU7-27P, CALU, TNPO3, TPI1P2, TSPAN33, AHCYL2, STRIP2, KLHDC10, CEP41, COPG2, AC234644.2, CHCHD3, RNU6-92P, EXOC4, AKR1B1, BPGM, CYREN, CNOT4, NUP205, CREB3L2,
TRIM24, UBN2, FMC1, FMC1-LUC7L2, LUC7L2, AC083880.1, BRAF, MRPS33, ENSG00000239944, TCAF1, CNTNAP2, EZH2, RNY1, GHET1, PDIA4, ZNF786, ZNF282, LOC155060, ZNF862, REPIN1, ZNF775, ABCB8, AGAP3, ABCF2, ABCF2-H2BK1,
RHEB, LINC01003, ACTR3B, ENSG00000289146, ENSG00000214106, INSIG1, INSIG1-DT, NCAPG2, FBXO25, ERICH1, ARHGEF10, AGPAT5, ENSG00000249898, PPP1R3B, ENSG00000248538, TNKS, MSRA, ENSG00000260093, FDFT1, AC069185.1, PCM1, NUDT18, CCAR2, SLC25A37, KCTD9,
CDCA2, BNIP3L, SDAD1P1, TRIM35, PTK2B, ESCO2, RNU6-1276P, PBK, LOC100130612, FBXO16, DCTN6, DCTN6-DT, WRN, TTI2, SNORD13, ERLIN2, LOC102723701, PLPBP, BAG4, LSM1, LETM2, AC087623.3, ADAM9, TM2D2, ZMAT4,
GINS4, AP3M2, AC103724.3, MCM4, PRKDC, LYPLA1, TGS1, TMEM68, LYN, RPS20, SNORD54, ENSG00000253603, CHCHD7, PLAG1, ASPH, MIR4470, ARMC1, MTFR1, AC084082.1, MYBL1, TERF1, ELOC, ZFHX4, PEX2, ENSG00000288756,
PKIA, ZC2HC1A, ENSG00000286675, HEY1, LINC01607, WWP1, OTUD6B, OTUD6B-AS1, TRIQK, TMEM67, PDP1, MIR378D2HG, MIR378D2, VIRMA, VIRMA-DT, NDUFAF6, CCNE2, TP53INP1, SDC2, YWHAZ, RRM2B, ENSG00000246263, UBR5, KLF10, LOC101927245,
AZIN1, ENSG00000289653, EIF3E, EMC2, EBAG9, EBAG9UORF, EIF3H, UTP23, MED30, EXT1, DERL1, TBC1D31, ATAD2, PHF20L1, AC083843.2, ENSG00000289405, RHPN1, RHPN1-AS1, PYCR3, SHARPIN, MAF1, HGH1, MROH1, DGAT1, ZFTRAF1,
AC084125.1, RECQL4, LRRC14, ZNF34, ZNF250, ZNF252P-AS1, ZNF252P, SMARCA2, PUM3, ENSG00000289552, RCL1, PLGRKT, BRD10, MIR4665, GLDC, MAHAC, AL161443.1, LURAP1L-AS1, MPDZ, AL162386.2, ENSG00000215237, ENSG00000291185, SNAPC3, RPS6, FOCAD,
FOCAD-AS1, MTAP, ENSG00000264545, ELAVL2, AL161628.1, IFT74, IFT74-AS1, C9orf72, TZMP1, NDUFB6, APTX, NOL6, UBAP2, RN7SKP114, ENSG00000288949, NUDT2, KIF24, DCTN3, SIGMAR1, GALT, ENSG00000258728, LOC730098, AL162231.2, ENSG00000261215, DNAJB5,
DNAJB5-DT, VCP, STOML2, ATOSB, ENSG00000288586, SPAG8, TMEM8B, HINT2, FAM221B, ENSG00000285645, CLTA, GNE, ZBTB5, DCAF10, FRG1HP, PABIR1, SMC5, ENSG00000268364, KLF9, ABHD17B, C9orf85, CARNMT1, GNA14-AS1, PSAT1, TLE4,
TLE1, TLE1-DT, UBQLN1, UBQLN1-AS1, HNRNPK, RMI1, TUT7, CKS2, GADD45G, ENSG00000285907, IARS1, CENPP, NOL8, BICD2, FAM120AOS, PTPDC1, MIRLET7A1HG, ENSG00000158169, PTCH1, ERCC6L2-AS1, ERCC6L2, ZNF367, HABP4, CDC14B, TSTD2,
NCBP1, NANS, TGFBR1, AL359710.1, ZNF189, MRPL50, RNF20, PGAP4, TMEM245, RNY4P18, FKBP15, SLC31A1, ALAD, ATP6V1G1, PAPPA, TRIM32, ASTN2, MEGF9, CNTRL, PDCL, RABGAP1, ENSG00000286718, MIR181A2HG, RPL35, ARPC5L,
SCAI, HSPA5, HSPA5-DT, ENSG00000229582, RALGPS1, SLC2A8, TTC16, PTRH1, PIP5KL1, SLC25A25, NAIF1, AL360268.1, GOLGA2, SWI5, ODF2, ZDHHC12, ENSG00000223478, MIGA2, DOLPP1, AL592211.2, IER5L, ENSG00000179082, C9orf78, USP20, EXOSC2,
ABL1, LOC128092248, NUP214, PLPP7, ENSG00000289000, GTF3C5, LOC105376306, SURF6, SLC2A6, RNU6ATAC, COL5A1, PHPT1, ENSG00000288873, EDF1, TRAF2, MIR4479, SAPCD2, TPRN, TUBB4B, NELFB, MRPL41, ZMYND19, GTPBP6, TBL1X, MID1,
MSL3, TMSB4X, TCEANC, RAB9A, PIGA, CLTRN, ENSG00000285602, CA5BP1, TXLNG, CDKL5, ATP6AP2, USP9X, KDM6A, RP2, ENSG00000288759, NDUFB11, RBM10, CDK16, ARAF, ENSG00000289890, ELK1, WAS, SUV39H1, AC231533.1, HDAC6,
PQBP1, TIMM17B, SLC35A2, PIM2, OTUD5, RNU6-722P, ENSG00000288908, GRIPAP1, WDR45, PPP1R3F, MAGED1, FAM156A, TSPYL2, KANTR, AL591212.1, HSD17B10, PHF8, ARHGEF9, LOC128031833, AMER1, AL356317.2, LAS1L, EDA, KIF4A, PDZD11,
SNX12, ZMYM3, NONO, TAF1, PIN4, HDAC8, ENSG00000285547, XIST, ENSG00000278039, JPX, ENSG00000274430, ENSG00000276784, UPRT, ATRX, MAGT1, PGK1, HDX, FAM133A, NAP1L3, CENPI, BTK, RPL36A, RPL36A-HNRNPH2, GLA, HNRNPH2,
MORF4L2, ENSG00000231154, PSMD10, ATG4A, AMOT, PLS3, C1GALT1C1, ZDHHC9, AIFM1, AL139234.1, RAB33A, RAP2C, RAP2C-AS1, PHF6, PABIR3, PABIR2, ZNF449, ZNF75D, RBMX, NSDHL, CETN2, TREX2, HAUS7, IDH3G, SSR4,
MECP2, EMD, ATP6AP1, ATP6AP1-DT, VBP1, VAMP7

Transcription factor: IRF3 (interferon regulatory factor 3)
